Organism: Xenopus laevis
Source: Gene Ontology annotations
Aspect: molecular function
Evidence codes: IEA electronic annotation

Genes annotated directly (3):
- tk1.L: enables, IEA
- tk2.S: enables, IEA
- tpd52.L (tumor protein D52 L homeolog): enables, IEA

GO term: thymidine kinase activity
Catalysis of the reaction: ATP + thymidine = ADP + thymidine 5'-phosphate.
Identifier: GO:0004797
Parent terms: is a deoxynucleoside kinase activity
